GO term: nucleolus organization
Species: Saccharomyces cerevisiae S288C
Database: Gene Ontology annotations
Description: A process that is carried out at the cellular level which results in the assembly, arrangement of constituent parts, or disassembly of the nucleolus.
Identifier: GO:0007000
Synonyms: nucleolus organisation
Parent terms: is a nucleus organization
Child terms with annotated genes: nucleologenesis (1); protein localization to nucleolar rDNA repeats (5); nucleolar chromatin organization (39)
Aspect: biological process
Evidence codes: IBA biological aspect of ancestor; IGI genetic interaction; IMP mutant phenotype

Genes annotated directly (4):
- ARP6 (Arp6p): involved in, IBA
- ARP10 (Arp10p): involved in, IBA
- NET1 (Net1p): involved in, IMP PMID:10219245
- TOF2 (Tof2p): involved in, IGI with CDC14 PMID:18595708; IGI with SGD:S000029411 PMID:18595708; IMP PMID:18595708

Further genes annotated to more specific terms (38):
ADA2, CDC14, CHM7, CSM1, DOT6, ESA1, FOB1, FUN30, HMO1, HST2, HST3, HST4, IRS4, ISW2, JHD2, LRS4, NNT1, NPT1, NSI1, PAF1, PNC1, RPD3, RRP8, SCC2, SCC4,
SET1, SIN3, SIR2, SMC2, SMC4, SPT10, SPT21, SRC1, TGS1, TOP1, YCG1, YCS4, ZDS2
